Organism: Mus musculus
Source: miEAA, miRBase Seed family mature

microRNAs (1):
- mmu-miR-26a-1-3p

microRNA set: CUAUUCU
